# Extrapyramidal sign

Organism: Homo sapiens
Source: Enrichr library DisGeNET
Set type: genes associated with a disease
Resource: https://www.disgenet.org

Genes (63):
- ACE (angiotensin I converting enzyme)
- ALG13 (ALG13 UDP-N-acetylglucosaminyltransferase subunit)
- APOE (apolipoprotein E)
- ATXN1 (ataxin 1)
- ATXN10 (ataxin 10)
- ATXN7 (ataxin 7)
- BAZ1B (bromodomain adjacent to zinc finger domain 1B)
- BOLA3 (bolA family member 3)
- C9orf72 (C9orf72-SMCR8 complex subunit)
- CLIP2 (CAP-Gly domain containing linker protein 2)
- CLN6 (CLN6 transmembrane ER protein)
- CLPB (ClpB family mitochondrial disaggregase)
- COMT (catechol-O-methyltransferase)
- CP (ceruloplasmin)
- CTC1 (CST telomere replication complex component 1)
- CTSF (cathepsin F)
- CYP27A1 (cytochrome P450 family 27 subfamily A member 1)
- CYP2D6 (cytochrome P450 family 2 subfamily D member 6 (gene/pseudogene))
- CYP4F3 (cytochrome P450 family 4 subfamily F member 3)
- DCAF17 (DDB1 and CUL4 associated factor 17)
- DEAF1 (DEAF1 transcription factor)
- DRD1 (dopamine receptor D1)
- DRD2 (dopamine receptor D2)
- DRD3 (dopamine receptor D3)
- ELN (elastin)
- ETHE1 (ETHE1 persulfide dioxygenase)
- FBXO7 (F-box protein 7)
- GCDH (glutaryl-CoA dehydrogenase)
- GTF2I (general transcription factor IIi)
- GTF2IRD1 (GTF2I repeat domain containing 1)
- HPRT1 (hypoxanthine phosphoribosyltransferase 1)
- HTR2A (5-hydroxytryptamine receptor 2A)
- HTRA1 (HtrA serine peptidase 1)
- INA (internexin neuronal intermediate filament protein alpha)
- L2HGDH (L-2-hydroxyglutarate dehydrogenase)
- LIMK1 (LIM domain kinase 1)
- LIPT1 (lipoyltransferase 1)
- MAOA (monoamine oxidase A)
- MAOB (monoamine oxidase B)
- MMACHC (metabolism of cobalamin associated C)
- NAGA (alpha-N-acetylgalactosaminidase)
- NEFH (neurofilament heavy chain)
- NEFL (neurofilament light chain)
- NEFM (neurofilament medium chain)
- NFKB1 (nuclear factor kappa B subunit 1)
- OPA3 (outer mitochondrial membrane lipid metabolism regulator OPA3)
- PANK2 (pantothenate kinase 2)
- PLP1 (proteolipid protein 1)
- PRL (prolactin)
- PSEN1 (presenilin 1)
- RARS1 (arginyl-tRNA synthetase 1)
- RFC2 (replication factor C subunit 2)
- RGS2 (regulator of G protein signaling 2)
- SERAC1 (serine active site containing 1)
- SERPINI1 (serpin family I member 1)
- SLC6A3 (solute carrier family 6 member 3)
- SNORD118 (small nucleolar RNA, C/D box 118)
- TARDBP (TAR DNA binding protein)
- TBK1 (TANK binding kinase 1)
- TBL2 (transducin beta like 2)
- TREX1 (three prime repair exonuclease 1)
- TSHZ1 (teashirt zinc finger homeobox 1)
- UQCRQ (ubiquinol-cytochrome c reductase complex III subunit VII)
